Organism: Macaca mulatta
Source: Gene Ontology annotations
Aspect: biological process
Evidence codes: IBA biological aspect of ancestor

Genes annotated directly (1):
- IDI1 (isopentenyl-diphosphate delta isomerase 1): involved in, IBA

Further genes annotated to more specific terms (5):
HMGCR HMGCS1 MVD MVK PMVK

GO term: isopentenyl diphosphate biosynthetic process
The chemical reactions and pathways resulting in the formation of isopentenyl diphosphate, an isomer of dimethylallyl diphosphate and the key precursor of all isoprenoids.
Identifier: GO:0009240
Synonyms: IPP biosynthesis; IPP biosynthetic process; isopentenyl diphosphate anabolism; isopentenyl diphosphate biosynthesis; isopentenyl diphosphate formation; isopentenyl diphosphate synthesis
Parent terms: is a phospholipid biosynthetic process; is a isopentenyl diphosphate metabolic process; part of isoprenoid biosynthetic process
Child terms with annotated genes: isopentenyl diphosphate biosynthetic process, mevalonate pathway (5)
